Organism: Mus musculus (genes given as human orthologs)
Source: Harmonizome dataset MPO Gene-Phenotype Associations
Set type: phenotype
Association: gene-phenotype associations from phenotyping studies of knockout mice
Measurement: association by various assays depending on phenotype

Genes (37):
- ACKR3 (atypical chemokine receptor 3)
- ADAM19 (ADAM metallopeptidase domain 19)
- ADAMTS6 (ADAM metallopeptidase with thrombospondin type 1 motif 6)
- ANKS6 (ankyrin repeat and sterile alpha motif domain containing 6)
- AP2B1 (adaptor related protein complex 2 subunit beta 1)
- CCDC39 (coiled-coil domain 39 molecular ruler complex subunit)
- CITED2 (Cbp/p300 interacting transactivator with ED-rich tail 2)
- CRKL (CRK like proto-oncogene, adaptor protein)
- DAW1 (dynein assembly factor with WD repeats 1)
- DCTN5 (dynactin subunit 5)
- DNM2 (dynamin 2)
- ECE1 (endothelin converting enzyme 1)
- EDN1 (endothelin 1)
- EDNRA (endothelin receptor type A)
- FBLN1 (fibulin 1)
- FGF19 (fibroblast growth factor 19)
- FGFR2 (fibroblast growth factor receptor 2)
- GBX2 (gastrulation brain homeobox 2)
- HECTD1 (HECT domain E3 ubiquitin protein ligase 1)
- HEY2 (hes related family bHLH transcription factor with YRPW motif 2)
- HOXA1 (homeobox A1)
- IFT25 (intraflagellar transport 25)
- KAT6A (lysine acetyltransferase 6A)
- KIF7 (kinesin family member 7)
- MYH10 (myosin heavy chain 10)
- NPRL3 (NPR3 like, GATOR1 complex subunit)
- NTF3 (neurotrophin 3)
- PHC1 (polyhomeotic homolog 1)
- SMAD6 (SMAD family member 6)
- SMARCA4 (SWI/SNF related BAF chromatin remodeling complex subunit ATPase 4)
- SNX17 (sorting nexin 17)
- SUFU (SUFU negative regulator of hedgehog signaling)
- TAB1 (TGF-beta activated kinase 1 (MAP3K7) binding protein 1)
- TBC1D32 (TBC1 domain family member 32)
- TRIP11 (thyroid hormone receptor interactor 11)
- VEGFA (vascular endothelial growth factor A)
- ZFPM2 (zinc finger protein, FOG family member 2)

Gene list: overriding aortic valve
Link: http://www.informatics.jax.org/searches/Phat.cgi?id=MP:0000273
